# Sulfur Dioxide

Organism: Homo sapiens
Source: Harmonizome dataset CTD Gene-Chemical Interactions
Set type: chemical
Association: gene-chemical associations by manual literature curation
Measurement: association by literature curation

Genes (27):
CAMK2A, CASP3, CASP8, CASP9, CAT, CDKN2A, CYP1A1, CYP1A2, DLG4, EDN1, FOS, GRIN2B, HRAS, ICAM1, IL6, JUN, KRAS, MYC, NOS2, NRF1, PTGER2, PTGER4, PTGS2, RB1, SOD1,
SYP, TP53

Link: http://ctdbase.org/detail.go?type=chem&acc=D013458
